Kinase: PKMYT1 (protein kinase, membrane associated tyrosine/threonine 1)
Species: Homo sapiens
Database: KEA3, PhosphoSitePlus 2021 library
Content: substrates from PhosphoSitePlus

Substrates (1):
CDK1
